GO term: regulation of heparan sulfate proteoglycan biosynthetic process
Species: Mus musculus
Database: Gene Ontology annotations
Description: Any process that modulates the rate, frequency or extent of heparan sulfate proteoglycan biosynthesis. Heparan sulfate proteoglycan biosynthetic processes are the chemical reactions and pathways resulting in the formation of the heparan sulfate proteoglycan, which consists of a core protein linked to a heparan sulfate glycosaminoglycan. The heparan sulfate chain is composed of the repeating disaccharide unit beta-(1,4)-N-acetyl-D-glucosamine-alpha-(1,4)-hexuronic acid.
Identifier: GO:0010908
Parent terms: is a regulation of protein O-linked glycosylation
Regulates: regulates heparan sulfate proteoglycan biosynthetic process
Child terms with annotated genes: positive regulation of heparan sulfate proteoglycan biosynthetic process (3)
Aspect: biological process
Evidence codes: IEA electronic annotation; ISO sequence orthology

Genes annotated directly (1):
- Tm9sf2 (transmembrane 9 superfamily member 2): involved in, IEA; ISO

Further genes annotated to more specific terms (3):
- Tcf7l2 (transcription factor 7 like 2, T cell specific, HMG box)
- Ctnnb1 (catenin beta 1)
- Pxylp1 (2-phosphoxylose phosphatase 1)
